Organism: Mus musculus
Source: DIANA-TarBase v9 (part 1 of 3)

Targets supported by ELISA, HITS-CLIP, qPCR (1):
- Tnf (tumor necrosis factor)

Targets supported by ELISA, qPCR (1):
Il6

Targets supported by HITS-CLIP (7833):
0610030E20Rik, 1110004F10Rik, 1110059E24Rik, 1110059G10Rik, 1600012H06Rik, 1600014C10Rik, 1700025G04Rik, 1700066M21Rik, 1700123O20Rik, 1810030O07Rik, 1810055G02Rik, 2010315B03Rik, 2300009A05Rik, 2310022A10Rik, 2310022B05Rik, 2310057M21Rik, 2310061I04Rik, 2510002D24Rik, 2510009E07Rik, 2510039O18Rik, 2610021A01Rik, 2700049A03Rik, 2810408A11Rik, 4833420G17Rik, 4833439L19Rik,
4921524J17Rik, 4930453N24Rik, 4930503L19Rik, 4930523C07Rik, 4930579G24Rik, 4933427D14Rik, 5031439G07Rik, 5730455P16Rik, 9530068E07Rik, 9930012K11Rik, 9930111J21Rik1, 9930111J21Rik2, A130010J15Rik, A2m, A630001G21Rik, A930004D18Rik, Aacs, Aak1, Aamp, Aar2, Aars1, Aass, AB124611, Abat, Abca1,
Abca2, Abca3, Abca8b, Abcb10, Abcb7, Abcb8, Abcb9, Abcc1, Abcc2, Abcc3, Abcc5, Abce1, Abcf1, Abcf3, Abcg1, Abcg3, Abhd10, Abhd12, Abhd13, Abhd17b, Abhd17c, Abhd18, Abhd2, Abhd4, Abhd8,
Abi1, Abi2, Abi3, Abitram, Abl1, Abl2, Ablim1, Abr, Abraxas1, Abraxas2, Abtb2, Acaa1a, Acaa2, Acad11, Acadl, Acadm, Acads, Acadsb, Acadvl, Acap1, Acap2, Acat1, Acbd3, Acbd5, Acer3,
Acin1, Ackr3, Acly, Aco1, Aco2, Acot11, Acot9, Acox1, Acox3, Acp2, Acp5, Acp7, Acsl1, Acsl3, Acsl4, Acsl5, Acss1, Actb, Actg1, Actl6a, Actmap, Actn1, Actn4, Actr10, Actr1a,
Actr1b, Actr2, Actr3, Actr8, Acvr1, Acvr1b, Acvr2a, Acvr2b, Acvrl1, Adam10, Adam15, Adam19, Adam1a, Adam22, Adam33, Adam8, Adam9, Adamts6, Adamtsl3, Adamtsl4, Adap1, Adap2, Adar, Adarb1, Adck2,
Adck5, Adcy1, Adcy3, Adcy6, Adcy7, Add1, Add2, Add3, Adgra2, Adgrb3, Adgre1, Adgre5, Adgrf5, Adgrl1, Adgrl2, Adgrl3, Adh5, Adipor1, Adipor2, Adk, Adnp, Adnp2, Ado, Adora2a, Adora2b,
Adpgk, Adprh, Adprm, Adra2a, Adrb2, Adsl, Adss2, Aebp2, Afap1, Afap1l2, Afdn, Aff1, Aff3, Aff4, Afg3l2, Afmid, Aftph, Aga, Agap1, Agap2, Agap3, Agbl5, Agfg1, Aggf1, Agk,
Agl, Ago1, Ago2, Ago3, Ago4, Agpat1, Agpat2, Agpat3, Agpat4, Agpat5, Agps, Agrn, Agtpbp1, Agtrap, Ahctf1, Ahcyl1, Ahcyl2, Ahdc1, Ahi1, Ahnak, Ahr, Ahrr, Ahsa1, Ahsa2, AI467606,
AI837181, AI987944, Aida, Aifm1, Aifm2, Aimp2, Aip, Ajuba, AK157302, Ak2, Ak3, Ak4, Akap1, Akap10, Akap11, Akap13, Akap6, Akap7, Akap8, Akap9, Akirin2, Akna, Akr1a1, Akr1b8, Akr1c13,
Akr1e1, Akt1s1, Akt2, Akt3, Alas1, Alcam, Aldh18a1, Aldh1b1, Aldh2, Aldh3a2, Aldh4a1, Aldh5a1, Aldh6a1, Aldh7a1, Aldh9a1, Aldoa, Aldoart1, Aldob, Aldoc, Alg11, Alg14, Alg2, Alg3, Alg5, Alg8,
Alg9, Alkbh1, Alkbh4, Alkbh5, Alkbh8, Alms1, Alox5ap, Alpk1, Alpk2, Als2, Als2cl, Alyref2, Amacr, Ambra1, Amdhd2, Amer1, Amfr, Amigo2, Ammecr1, Ammecr1l, Amn, Amn1, Amot, Amotl2, Ampd2,
Ampd3, Amz2, Anapc1, Anapc11, Anapc15, Anapc16, Anapc2, Anapc4, Anapc5, Anapc7, Angel2, Angptl2, Angptl4, Ank, Ank1, Ank2, Ank3, Ankhd1, Ankib1, Ankle2, Ankmy2, Ankra2, Ankrd10, Ankrd11, Ankrd12,
Ankrd13a, Ankrd13c, Ankrd17, Ankrd27, Ankrd28, Ankrd33b, Ankrd40, Ankrd44, Ankrd46, Ankrd49, Ankrd50, Ankrd63, Anks1, Anks1b, Anks3, Anln, Ano10, Ano6, Anp32a, Anp32b, Anpep, Antxr1, Antxr2, Anxa1, Anxa11,
Anxa2, Anxa4, Anxa5, Anxa6, Anxa7, Aopep, Ap1ar, Ap1b1, Ap1g2, Ap1m1, Ap1s2, Ap2a1, Ap2a2, Ap2b1, Ap2m1, Ap2s1, Ap3b1, Ap3d1, Ap3m1, Ap3m2, Ap3s2, Ap4b1, Ap4e1, Ap4m1, Ap5b1,
Ap5m1, Apaf1, Apba1, Apba2, Apbb1, Apbb1ip, Apbb2, Apc, Apc2, Apcdd1, Apeh, Apex1, Apex2, Aph1c, Api5, Apip, Aplf, Aplp1, Aplp2, Apobec1, Apobec3, Apoe, Apool, App, Appbp2,
Appl1, Appl2, Aprt, Aptx, Aqp11, Aqp4, Aqr, Ar, Araf, Arap1, Arap2, Arap3, Arb2a, Arc, Arcn1, Arel1, Arf1, Arf4, Arf5, Arf6, Arfgap1, Arfgef1, Arfgef2, Arfgef3, Arfip2,
Arhgap1, Arhgap10, Arhgap12, Arhgap15, Arhgap17, Arhgap18, Arhgap21, Arhgap22, Arhgap25, Arhgap26, Arhgap27, Arhgap30, Arhgap31, Arhgap35, Arhgap4, Arhgap45, Arhgap5, Arhgap9, Arhgdia, Arhgdib, Arhgef1, Arhgef10, Arhgef11, Arhgef12, Arhgef17,
Arhgef18, Arhgef2, Arhgef3, Arhgef6, Arhgef9, Arid1a, Arid1b, Arid2, Arid3a, Arid3b, Arid4a, Arid4b, Arid5a, Arid5b, Arih1, Arih2, Ark2c, Ark2n, Arl11, Arl13b, Arl14ep, Arl15, Arl2, Arl2bp, Arl3,
Arl4c, Arl5a, Arl5b, Arl6ip1, Arl6ip4, Arl6ip5, Arl6ip6, Arl8a, Arl8b, Armc1, Armc8, Armcx1, Armcx2, Arnt, Arnt2, Arpc1a, Arpc1b, Arpc2, Arpc4, Arpc5, Arpp19, Arpp21, Arrb1, Arrb2, Arrdc1,
Arrdc3, Arrdc4, Arsb, Art2b, Arv1, Arvcf, Asah1, Asap1, Asb1, Asb13, Asb2, Asb3, Asb4, Asb7, Asb8, Ascc2, Ascc3, Ascl1, Asf1a, Asf1b, Ash1l, Ash2l, Asic2, Asl, Asns,
Asph, Aspm, Aspscr1, Ass1, Asxl1, Asxl2, Asxl3, Atad1, Atad2, Atad2b, Atad3a, Atad5, Atat1, Ate1, Atf1, Atf2, Atf3, Atf4, Atf6, Atf6b, Atf7, Atf7ip, Atg12, Atg13, Atg14,
Atg16l1, Atg16l2, Atg2a, Atg2b, Atg3, Atg4b, Atg4d, Atg5, Atg7, Atg9a, Atic, Atl1, Atl2, Atl3, Atm, Atmin, Atn1, Atoh8, Atosa, Atosb, Atox1, Atp11a, Atp11b, Atp11c, Atp13a3,
Atp1a1, Atp1a2, Atp1a3, Atp1b1, Atp1b2, Atp2a1, Atp2a2, Atp2a3, Atp2b1, Atp2b2, Atp2b3, Atp2b4, Atp2c1, Atp5f1a, Atp5f1b, Atp5f1c, Atp5f1d, Atp5f1e, Atp5mc3, Atp5mf, Atp5mj, Atp5pb, Atp5po, Atp6ap1, Atp6ap2,
Atp6v0a1, Atp6v0a2, Atp6v0b, Atp6v0d1, Atp6v0d2, Atp6v0e, Atp6v0e2, Atp6v1a, Atp6v1b2, Atp6v1c1, Atp6v1d, Atp6v1e1, Atp6v1f, Atp6v1h, Atp7a, Atp7b, Atp8a1, Atp8a2, Atp8b1, Atp8b2, Atp8b4, Atp9b, Atpaf2, Atpsckmt, Atr,
Atrn, Atrnl1, Atrx, Atxn1, Atxn10, Atxn2, Atxn2l, Atxn3, Atxn7, Atxn7l1, Atxn7l3, Atxn7l3b, AU022252, AU040320, AU041133, Auh, Aunip, Aup1, Aurka, Aurkb, Avl9, Axin1, Azi2, Azin1, B230219D22Rik,
B2m, B3galnt1, B3galnt2, B3galt2, B3gat1, B3gnt2, B3gnt3, B3gnt7, B4galnt1, B4galt1, B4galt3, B4galt5, B4galt6, B4galt7, B630019K06Rik, B9d1, Babam1, Babam2, Bace1, Bach1, Bach2, Bag1, Bag3, Bag4, Bag5,
Bag6, Bahd1, Baiap2, Bank1, Banp, Basp1, Bax, Baz1a, Baz1b, Baz2a, Baz2b, Bbc3, Bbip1, Bbs10, Bbs12, Bbs2, Bbs5, Bbs9, Bbx, BC004004, BC005537, BC005561, Bcan, Bcap29, Bcap31,
Bcar3, Bcas2, Bcas3, Bcat2, Bckdha, Bckdk, Bcl10, Bcl11a, Bcl11b, Bcl2, Bcl2l1, Bcl2l11, Bcl2l15, Bcl2l2, Bcl3, Bcl6, Bcl7a, Bcl7b, Bcl9, Bcl9l, Bclaf1, Bcor, Bcorl1, Bcr, Bdp1,
Becn1, Bend3, Bend4, Bet1, Bet1l, Bfar, Bhlhb9, Bhlhe40, Bhlhe41, Bicd1, Bicd2, Bicra, Bicral, Bid, Bin1, Bin2, Bin3, Birc2, Birc3, Birc5, Birc6, Blcap, Blm, Blmh, Blnk,
Bloc1s3, Bloc1s4, Bltp1, Bltp2, Bltp3a, Bltp3b, Blvra, Blzf1, Bmal1, Bmi1, Bmp2k, Bmpr1a, Bmpr2, Bms1, Bmyc, Bnip3, Bnip3l, Bnip5, Bod1, Bod1l, Borcs8, Bpgm, Bpnt2, Bptf, Braf,
Brap, Brat1, Brca1, Brca2, Brd1, Brd10, Brd2, Brd3, Brd4, Brd7, Brd8, Bri3bp, Brinp1, Brip1, Brix1, Brk1, Brms1l, Brox, Brpf1, Brwd1, Brwd3, Bscl2, Bsdc1, Bsg, Bsn,
Bst2, Btaf1, Btbd10, Btbd19, Btbd2, Btbd3, Btbd6, Btbd7, Btbd8, Btbd9, Btd, Btf3, Btf3l4, Btg1, Btg2, Btk, Btla, Btrc, Bub1, Bub1b, Bub3, Bud31, Bzw1, Bzw2, C030006K11Rik,
C1d, C1galt1, C1qa, C1qb, C1qtnf6, C2cd2l, C2cd3, C2cd5, C3, C3ar1, C5ar1, C5ar2, C9orf72, Ca13, Ca4, Ca5b, Caap1, Cab39, Cabcoco1, Cabin1, Cables2, Cacfd1, Cacna1a, Cacna1b, Cacna1c,
Cacna1d, Cacna1e, Cacna2d1, Cacng4, Cacul1, Cacybp, Cad, Cadm1, Cadm2, Cadm3, Cadps, Cadps2, Cage1, Calb1, Calcrl, Cald1, Calm1, Calm2, Calm3, Calr, Calu, Camk1d, Camk2a, Camk2b, Camk2d,
Camk2g, Camk2n1, Camkk2, Camkv, Caml, Camsap1, Camsap2, Camta1, Camta2, Cand1, Cand2, Cant1, Canx, Cap1, Capg, Capn1, Capn10, Capn15, Capn2, Capn7, Capns1, Caprin1, Capza1, Capza2, Capzb,
Card11, Carm1, Carmil1, Carmil2, Cars1, Casc3, Casd1, Cask, Casp1, Casp6, Casp8, Casp8ap2, Cast, Castor1, Castor2, Casz1, Cat, Catsper2, Cav1, Cav2, Cavin2, Cbfa2t2, Cbfa2t3, Cbfb, Cbl,
Cblb, Cbll1, Cbln4, Cbr4, Cbx2, Cbx4, Cbx5, Cbx6, Cbx7, Cc2d1a, Cc2d1b, Ccar1, Ccar2, Ccdc117, Ccdc124, Ccdc127, Ccdc137, Ccdc14, Ccdc141, Ccdc167, Ccdc174, Ccdc18, Ccdc181, Ccdc186, Ccdc25,
Ccdc28b, Ccdc34, Ccdc47, Ccdc50, Ccdc51, Ccdc59, Ccdc6, Ccdc66, Ccdc69, Ccdc71, Ccdc71l, Ccdc82, Ccdc85c, Ccdc88a, Ccdc88c, Ccdc97, Cchcr1, Ccl1, Ccl2, Ccl22, Ccl3, Ccl6, Ccl7, Ccl9, Ccm2,
Ccn2, Ccn3, Ccn4, Ccna2, Ccnb2, Ccnc, Ccnd2, Ccnd3, Ccndbp1, Ccnf, Ccng1, Ccng2, Ccni, Ccnj, Ccnk, Ccnl1, Ccnl2, Ccnt1, Ccnt2, Ccny, Ccp110, Ccpg1, Ccr2, Ccr4, Ccr5,
Ccr7, Ccr8, Ccsap, Ccser2, Cct2, Cct3, Cct4, Cct5, Cct7, Cct8, Ccz1, Cd101, Cd14, Cd164, Cd180, Cd19, Cd200, Cd200r1, Cd200r4, Cd22, Cd226, Cd247, Cd27, Cd274, Cd28,
Cd2ap, Cd2bp2, Cd300lb, Cd300ld, Cd36, Cd37, Cd3d, Cd3e, Cd4, Cd40lg, Cd44, Cd47, Cd48, Cd5, Cd52, Cd53, Cd55, Cd6, Cd63, Cd68, Cd69, Cd72, Cd74, Cd79a, Cd79b,
Cd80, Cd81, Cd82, Cd83, Cd84, Cd8a, Cd9, Cd93, Cd99l2, Cdadc1, Cdan1, Cdc123, Cdc14a, Cdc14b, Cdc16, Cdc20, Cdc23, Cdc25b, Cdc25c, Cdc27, Cdc34, Cdc37, Cdc37l1, Cdc40, Cdc42,
Cdc42bpa, Cdc42bpb, Cdc42ep2, Cdc42ep3, Cdc42ep4, Cdc42se1, Cdc42se2, Cdc45, Cdc50a, Cdc5l, Cdc73, Cdca2, Cdca3, Cdca4, Cdca7l, Cdh11, Cdh2, Cdin1, Cdip1, Cdipt, Cdk1, Cdk11b, Cdk12, Cdk13, Cdk14,
Cdk16, Cdk17, Cdk18, Cdk19, Cdk2, Cdk4, Cdk5r1, Cdk5r2, Cdk5rap1, Cdk5rap3, Cdk8, Cdk9, Cdkal1, Cdkl5, Cdkn1a, Cdkn1b, Cdkn2aip, Cdkn2d, Cdon, Cds2, Cdt1, Cdv3, Cdyl, Cdyl2, Ceacam1,
Cebpa, Cebpb, Cebpg, Cebpz, Cecr2, Celf1, Celf2, Celf3, Celf4, Celf5, Celsr1, Celsr2, Celsr3, Cemip2, Cenpb, Cenpc1, Cenpf, Cenph, Cenpt, Cep104, Cep120, Cep131, Cep135, Cep162, Cep164,
Cep170, Cep170b, Cep19, Cep192, Cep20, Cep250, Cep295, Cep350, Cep41, Cep44, Cep57, Cep57l1, Cep68, Cep72, Cep83, Cep85, Cep85l, Cep95, Cep97, Cept1, Cerk, Cers4, Cers5, Cers6, Cert1,
Cetn3, Cfap20, Cfap300, Cfap36, Cfap97, Cfdp1, Cfl1, Cfl2, Cflar, Cggbp1, Ch25h, Chac1, Chaf1a, Champ1, Chchd3, Chchd4, Chchd5, Chd1, Chd1l, Chd2, Chd3, Chd4, Chd7, Chd8, Chd9,
Chek2, Cherp, Chfr, Chgb, Chic1, Chid1, Chka, Chkb, Chl1, Chm, Chml, Chmp1b, Chmp1b2, Chmp2b, Chmp3, Chmp4b, Chmp5, Chmp6, Chmp7, Chn1, Chordc1, Chp1, Chpf, Chpt1, Chrm4,
Chrna6, Chst12, Chst14, Chst15, Chst2, Chsy1, Chtf8, Chtop, Chuk, Ciao1, Ciao2a, Ciao2b, Ciao3, Ciapin1, Ciart, Cib1, Cibar1, Cic, Ciita, Cip2a, Cipc, Cisd1, Cisd2, Cish, Cit,
Cited2, Ciz1, Ckap2, Ckap2l, Ckap5, Ckb, Cklf, Cks1b, Clasp1, Clasp2, Clcc1, Clcf1, Clcn3, Clcn4, Clcn5, Clcn7, Cldn10, Cldn4, Cldnd1, Clec12a, Clec16a, Clec2d, Clec2i, Clec4d, Clec4e,
Clic1, Clic4, Clint1, Clip1, Clip3, Clk1, Clk2, Clk3, Clk4, Clmp, Cln3, Cln5, Cln6, Cln8, Clock, Clpb, Clpp, Clstn1, Clstn3, Clta, Cltc, Clu, Cluh, Clybl, Cmah,
Cmas, Cmc2, Cmc4, Cmip, Cmklr1, Cmpk1, Cmtm3, Cmtm4, Cmtm7, Cmtr1, Cmtr2, Cnbp, Cnep1r1, Cnih1, Cnih2, Cnih4, Cnksr2, Cnn2, Cnn3, Cnnm3, Cnnm4, Cnot1, Cnot10, Cnot11, Cnot2,
Cnot3, Cnot4, Cnot6, Cnot6l, Cnot7, Cnot8, Cnot9, Cnp, Cnppd1, Cnpy2, Cnr1, Cnr2, Cnst, Cntf, Cntfr, Cntn1, Cntnap4, Cntrl, Coa3, Coasy, Cobl, Cobll1, Cog2, Cog3, Cog4,
Cog5, Cog6, Cog7, Cog8, Coil, Col18a1, Col1a1, Col1a2, Col4a1, Col4a2, Col5a1, Colgalt1, Commd1, Commd10, Commd1b, Commd2, Commd3, Commd4, Commd8, Commd9, Comt, Copa, Copb1, Copb2, Cope,
Copg1, Copg2, Cops2, Cops3, Cops4, Cops5, Cops6, Cops7a, Cops9, Copz1, Coq10b, Coq2, Coq9, Coro1a, Coro1b, Coro1c, Coro2a, Coro2b, Coro7, Cotl1, Cox10, Cox11, Cox14, Cox15, Cox16,
Cox17, Cox4i1, Cox5a, Cox6a1, Cox6b1, Cox7a2, Cox7a2l, Cox7b, Cox8a, Cpap, Cpd, Cpe, Cpeb1, Cpeb2, Cpeb4, Cplane1, Cplx2, Cpm, Cpne1, Cpne2, Cpne3, Cpox, Cpped1, Cpsf1, Cpsf2,
Cpsf3, Cpsf4l, Cpsf6, Cpsf7, Cpt1a, Cpt2, Cptp, Cr1l, Cramp1, Crat, Crbn, Crcp, Creb1, Creb3l2, Creb3l3, Creb5, Crebbp, Crebl2, Crebrf, Creg1, Creld2, Crem, Crim1, Crip1, Cript,
Crk, Crkl, Crlf2, Crlf3, Crmp1, Crnkl1, Crot, Crtc2, Crtc3, Cry1, Cry2, Crybg1, Crybg3, Cryz, Cryzl1, Cs, Csad, Csde1, Cse1l, Csf1, Csf1r, Csf2ra, Csf2rb, Csf2rb2, Csf3r,
Csgalnact2, Csk, Csmd2, Csnk1a1, Csnk1d, Csnk1e, Csnk1g1, Csnk1g2, Csnk1g3, Csnk2a1-ps3, Csnk2a2, Csnk2b, Cspp1, Csrnp1, Csrnp3, Cst3, Cst7, Cstdc4, Cstf1, Cstf2, Cstf2t, Cstf3, Ctbp1, Ctc1, Ctcf,
Ctdp1, Ctdsp1, Ctdspl2, Cth, Ctla2a, Ctla4, Ctnna1, Ctnnb1, Ctnnd1, Ctnnd2, Ctns, Ctps1, Ctps2, Ctr9, Ctsa, Ctsb, Ctsc, Ctsd, Ctsl, Ctso, Ctss, Ctsz, Cttn, Cttnbp2nl, Ctu2,
Cuedc2, Cul1, Cul2, Cul3, Cul4a, Cul4b, Cul5, Cul7, Cuta, Cux1, Cwc15, Cwc22, Cwc25, Cwf19l1, Cwf19l2, Cx3cr1, Cxcl1, Cxcl10, Cxcl12, Cxcl16, Cxcr4, Cxcr6, Cxxc1, Cyb561d1, Cyb5a,
Cyb5b, Cyb5d2, Cyb5r1, Cyb5r3, Cyba, Cybb, Cybc1, Cyc1, Cyfip1, Cyfip2, Cyld, Cyp20a1, Cyp2j6, Cyp2r1, Cyp2s1, Cyp46a1, Cyp4f13, Cyp4v3, Cyp51, Cyria, Cyrib, Cysltr1, Cystm1, Cyth1, Cyth2,
Cyth3, Cyth4, Cytip, Czib, D030056L22Rik, D17H6S53E, D2hgdh, D430041D05Rik, D5Ertd579e, D630039A03Rik, D630045J12Rik, D8Ertd738e, Daam1, Dab1, Dab2, Dab2ip, Dact1, Dad1, Dag1, Daglb, Dand5, Dap, Dap3, Dapk1, Dapk3,
Dapp1, Dars1, Dars2, Daxx, Dazap2, Dbi, Dbnl, Dbp, Dbt, Dcaf1, Dcaf10, Dcaf11, Dcaf12, Dcaf13, Dcaf17, Dcaf5, Dcaf6, Dcaf7, Dcaf8, Dcakd, Dcbld2, Dck, Dclk1, Dclk2, Dclre1c,
Dcp1a, Dcp1b, Dcph1, Dcps, Dctd, Dctn1, Dctn2, Dctn3, Dctn4, Dctn5, Dcun1d2, Dcun1d3, Dcun1d4, Dcun1d5, Dcx, Dda1, Ddah2, Ddb1, Ddhd1, Ddhd2, Ddi2, Ddias, Ddit3, Ddit4, Ddost,
Ddr1, Ddr2, Ddt, Ddx1, Ddx10, Ddx17, Ddx19a, Ddx19b, Ddx20, Ddx21, Ddx23, Ddx24, Ddx27, Ddx28, Ddx31, Ddx39a, Ddx39b, Ddx3x, Ddx3y, Ddx41, Ddx42, Ddx46, Ddx5, Ddx50, Ddx54,
Ddx55, Ddx56, Ddx6, Ddx60, Deaf1, Decr1, Dedd, Def6, Degs1, Dek, Dennd10, Dennd11, Dennd1a, Dennd1b, Dennd1c, Dennd2d, Dennd3, Dennd4a, Dennd4b, Dennd4c, Dennd5a, Dennd6a, Dennd6b, Denr, Depdc1b,
Derl1, Derl2, Derpc, Desi1, Desi2, Det1, Dgcr2, Dgcr8, Dgkd, Dgke, Dgkg, Dgkh, Dgkq, Dgkz, Dglucy, Dhcr24, Dhcr7, Dhdds, Dhdh, Dhodh, Dhps, Dhrs1, Dhrs3, Dhrs7b, Dhrs9,
Dhx15, Dhx16, Dhx29, Dhx30, Dhx32, Dhx33, Dhx34, Dhx35, Dhx36, Dhx37, Dhx40, Dhx57, Dhx58, Dhx8, Dhx9, Diaph1, Diaph2, Diaph3, Dicer1, Dido1, Dio2, Dip2a, Dip2b, Dipk1a, Dipk1b,
Dipk2a, Dis3, Dis3l, Dis3l2, Disp1, Disp2, Dixdc1, Dkc1, Dkk3, Dlat, Dld, Dlg1, Dlg2, Dlg4, Dlgap1, Dlgap2, Dlgap4, Dlgap5, Dlk1, Dlst, Dmac1, Dmac2, Dmac2l, Dmap1, Dmd,
Dmtf1, Dmtn, Dmwd, Dmxl1, Dmxl2, Dnaaf10, Dnaaf2, Dnaaf5, Dnaaf9, Dnah7a, Dnah8, Dnai1, Dnaja2, Dnaja3, Dnaja4, Dnajb1, Dnajb11, Dnajb12, Dnajb14, Dnajb4, Dnajb5, Dnajb6, Dnajb9, Dnajc1, Dnajc10,
Dnajc13, Dnajc16, Dnajc2, Dnajc21, Dnajc24, Dnajc25, Dnajc3, Dnajc30, Dnajc4, Dnajc5, Dnajc6, Dnajc7, Dnajc8, Dnal1, Dnase1l1, Dner, Dnlz, Dnm1, Dnm1l, Dnm2, Dnmbp, Dnmt1, Dnmt3a, Dnpep, Dntt,
Dnttip1, Dnttip2, Dock1, Dock10, Dock11, Dock2, Dock4, Dock8, Dock9, Dok2, Dok4, Dolpp1, Dop1a, Dop1b, Dot1l, Dpagt1, Dpf1, Dpf2, Dph2, Dph6, Dpm2, Dpm3, Dpp3, Dpp4, Dpp7,
Dpp8, Dpp9, Dpy19l1, Dpy19l3, Dpy19l4, Dpy30, Dpysl2, Dpysl5, Dqx1, Dr1, Dram2, Drg1, Drg2, Drosha, Dsel, Dsn1, Dst, Dstn, Dstyk, Dtl, Dtna, Dtnbp1, Dtwd2, Dtx3, Dtx3l,
Dtx4, Dtymk, Dus1l, Dus2, Dusp1, Dusp10, Dusp11, Dusp16, Dusp2, Dusp22, Dusp3, Dusp4, Dusp5, Dusp6, Dusp7, Dusp8, Dusp9, Dut, Dvl1, Dvl2, Dvl3, Dym, Dync1h1, Dync1i2, Dync1li1,
Dync1li2, Dync2h1, Dynll1, Dynll2, Dynlrb1, Dynlt1a, Dynlt3, Dyrk1a, Dyrk1b, Dyrk2, Dyrk3, Dzank1, Dzip3, E2f1, E2f2, E2f4, E2f8, Eaf1, Eapp, Ebag9, Ebi3, Ebna1bp2, Ebp, Ecd, Ece1,
Ech1, Echdc1, Echs1, Eci2, Ecm1, Ecpas, Ect2, Edc4, Edem2, Edem3, Edf1, Edn1, Ednrb, Edrf1, Eea1, Eed, Eef1a1, Eef1akmt1, Eef1b2, Eef1e1, Eef2, Eef2k, Eefsec, Eeig1, Eeig2,
Eepd1, Efcab14, Efhd2, Efl1, Efna5, Efr3a, Eftud2, Egln1, Egln2, Egln3, Egr1, Egr2, Egr3, Ehbp1l1, Ehd1, Ehd2, Ehd3, Ehd4, Ehhadh, Ehmt1, Ehmt2, Eid1, Eif1, Eif1a, Eif1ad,
Eif1ax, Eif1b, Eif2a, Eif2ak1, Eif2ak2, Eif2ak4, Eif2b1, Eif2b4, Eif2b5, Eif2s1, Eif2s2, Eif3a, Eif3b, Eif3c, Eif3d, Eif3e, Eif3f, Eif3g, Eif3h, Eif3i, Eif3k, Eif3l, Eif4a1, Eif4a2, Eif4a3,
Eif4b, Eif4e, Eif4e2, Eif4ebp1, Eif4enif1, Eif4g1, Eif4g2, Eif4g3, Eif4h, Eif5, Eif5a, Eif5b, Eif6, Eipr1, Elac1, Elavl1, Elavl3, Elavl4, Elf1, Elf2, Elf4, Elk1, Elk3, Elk4, Ell,
Ell2, Elmo1, Elmo2, Elmod1, Elmod2, Eloa, Elof1, Elovl1, Elovl4, Elovl5, Elovl6, Elp1, Elp2, Elp3, Elp4, Elp5, Emb, Emc1, Emc10, Emc2, Emc3, Emc6, Emc8, Emd, Eme1,
Emg1, Emilin2, Eml4, Emp1, Emp2, Emp3, Emsy, Enah, Enc1, Endod1, Eno1, Eno2, Enox2, Enpp1, Enpp2, Enpp4, Ensa, Enthd1, Entpd3, Entpd6, Entpd7, Entr1, Entrep3, Eny2, Eogt,
Eomes, Ep300, Ep400, Epas1, Epb41, Epb41l1, Epb41l2, Epb41l3, Epc1, Epc2, Epcam, Epcip, Epdr1, Epg5, Epha4, Epha5, Epha6, Epha7, Ephb1, Ephb6, Ephx1, Epm2aip1, Eprs1, Eps15, Eps15l1,
Eps8l2, Eral1, Erap1, Erbin, Erc2, Ercc1, Ercc6, Ercc6l, Ercc6l2, Erg28, Ergic1, Ergic2, Ergic3, Eri1, Eri2, Eri3, Erlec1, Erlin1, Erlin2, Ermp1, Ern1, Ero1a, Erp29, Erp44, Errfi1,
Esco1, Esco2, Esf1, Espn, Esrp1, Esyt1, Esyt2, Etaa1, Etf1, Etfa, Etfbkmt, Etfdh, Etnk1, Ets1, Ets2, Etv1, Etv3, Etv5, Etv6, Evi2, Evi2a, Evi5, Evl, Ewsr1, Exd2,
Exo1, Exoc1, Exoc2, Exoc3, Exoc4, Exoc5, Exoc6, Exoc6b, Exoc8, Exosc10, Exosc3, Exosc4, Exosc7, Exosc8, Exosc9, Exph5, Ext1, Extl2, Extl3, Eya1, Eya3, Ezh1, Ezh2, Ezr, F2r,
F2rl1, F2rl2, F3, F8a, Fa2h, Faah, Fads1, Fads2, Faf1, Faf2, Faim, Fam107a, Fam107b, Fam110c, Fam114a1, Fam114a2, Fam117b, Fam120a, Fam120b, Fam133b, Fam135b, Fam13b, Fam149b, Fam162a, Fam168a,
Fam168b, Fam169b, Fam171a1, Fam171b, Fam174a, Fam193a, Fam199x, Fam20b, Fam20c, Fam216a, Fam219a, Fam219b, Fam222b, Fam234b, Fam241a, Fam32a, Fam3c, Fam53b, Fam53c, Fam76b, Fam78a, Fam89b, Fam8a1, Fam91a1, Fam98a,
Fam98c, Fanca, Fancf, Fanci, Fancm, Far1, Farp2, Fars2, Farsb, Fasn, Fastk, Fastkd2, Fastkd3, Fastkd5, Fat1, Fat2, Fat3, Fau, Fbh1, Fblim1, Fbrs, Fbxl14, Fbxl16, Fbxl17, Fbxl18,
Fbxl20, Fbxl3, Fbxl4, Fbxl5, Fbxl6, Fbxl8, Fbxo10, Fbxo11, Fbxo21, Fbxo22, Fbxo25, Fbxo28, Fbxo3, Fbxo30, Fbxo31, Fbxo32, Fbxo33, Fbxo34, Fbxo38, Fbxo42, Fbxo45, Fbxo46, Fbxo7, Fbxo8, Fbxw11,
Fbxw17, Fbxw2, Fbxw4, Fbxw5, Fbxw7, Fbxw8, Fcgr1, Fcgr4, Fcho1, Fcho2, Fcsk, Fdft1, Fdx1, Fech, Fem1a, Fem1b, Fem1c, Fermt3, Fes, Fez2, Fezf2, Fgd3, Fgd4, Fgd6, Fgf13,
Fgf14, Fgf2, Fgfr1, Fgfr1op2, Fgfr2, Fgl2, Fh1, Fhip1b, Fhip2a, Fhip2b, Fhl3, Fhod1, Ficd, Fignl1, Filip1l, Firrm, Fis1, Fitm2, Fjx1, Fkbp11, Fkbp15, Fkbp1a, Fkbp1b, Fkbp2, Fkbp3,
Fkbp5, Fkbp8, Fkbp9, Fkbpl, Fkrp, Fktn, Flcn, Fli1, Flii, Flna, Flnb, Flnc, Flot1, Flot2, Flrt2, Flvcr1, Flywch1, Fmn1, Fmn2, Fmnl1, Fmnl2, Fmnl3, Fmo5, Fmr1, Fnbp1,
Fnbp1l, Fnbp4, Fndc10, Fndc3a, Fndc3b, Fnip1, Fnip2, Fnta, Fntb, Focad, Fos, Fosl1, Fosl2, Foxj3, Foxk1, Foxk2, Foxn2, Foxn3, Foxo1, Foxo3, Foxq1, Foxred2, Fpgt, Frg1, Frmd4a,
Frmd4b, Frmd6, Frmd8, Frrs1, Frrs1l, Frs2, Fry, Fryl, Fsaf1, Fscn1, Fsd1l, Fstl1, Fth1, Fto, Ftsj3, Fubp1, Fuca1, Fuca2, Fundc1, Furin, Fus, Fut4, Fut7, Fut8, Fuz,
Fv1, Fxr1, Fxr2, Fxyd5, Fyb1, Fyco1, Fyn, Fyttd1, Fzd3, Fzd5, Fzd7, Fzr1, G2e3, G3bp1, G3bp2, Gaa, Gab2, Gab3, Gabarap, Gabarapl1, Gabbr1, Gabbr2, Gabpa, Gabpb1, Gabpb2,
Gabra1, Gabra2, Gabra4, Gabra6, Gabrb2, Gad1, Gad2, Gadd45a, Gadd45g, Gak, Galc, Galk1, Galk2, Galm, Galns, Galnt1, Galnt11, Galnt12, Galnt16, Galnt2, Galnt3, Galnt6, Galnt7, Galnt9, Galt,
Gan, Ganab, Gapvd1, Garin3, Garnl3, Garre1, Gars1, Gas2, Gas2l3, Gas7, Gata1, Gata3, Gatad2a, Gatad2b, Gatb, Gatd1, Gatd3a, Gatm, Gba1, Gba2, Gbe1, Gbp2, Gbp2b, Gbp3, Gbp4,
Gbp5, Gbp7, Gbp8, Gbp9, Gcat, Gcc1, Gcc2, Gch1, Gclm, Gcn1, Gdap2, Gde1, Gdf11, Gdi1, Gdi2, Gemin5, Gen1, Get1, Get3, Gfer, Gfi1, Gfm1, Gfm2, Gfod1, Gfpt1,
Gga1, Gga2, Gga3, Ggact, Ggn, Ggnbp2, Ggta1, Ghitm, Ghr, Gigyf1, Gigyf2, Gimap1, Gimap3, Gimap4, Gimap6, Gimap7, Gimap8, Gimap9, Ginm1, Git1, Git2, Gja1, Gla, Glb1, Glb1l,
Glcci1, Glg1, Glipr1, Glipr2, Glis2, Glo1, Glod4, Glrx, Glrx2, Glrx3, Gls, Gls2, Glt8d1, Glud1, Glyr1, Gm10337, Gm10521, Gm20431, Gm20441, Gm20503, Gm20604, Gm20716, Gm21969, Gm21970, Gm21983,
Gm2237, Gm28043, Gm2a, Gm37240, Gm42674, Gm43064, Gm45062, Gm45234, Gm45713, Gm4787, Gm4841, Gm49322, Gm49361, Gm49368, Gm49380, Gm49486, Gm49510, Gm50318, Gm57857, Gmds, Gmeb1, Gmip, Gmnn, Gmppa, Gmpr2,
Gmps, Gna11, Gna12, Gna13, Gnai2, Gnai3, Gnal, Gnaq, Gnas, Gnb1, Gnb2, Gnb5, Gng12, Gng2, Gnl1, Gnl2, Gnl3, Gnl3l, Gnpat, Gnpda1, Gnpda2, Gnptab, Gns, Golga1, Golga2,
Golga3, Golga4, Golgb1, Golm1, Golm2, Golph3, Golph3l, Golt1b, Gon4l, Gon7, Gopc, Gorasp2, Gosr1, Gosr2, Got1, Gpaa1, Gpalpp1, Gpam, Gpank1, Gpatch1, Gpatch11, Gpatch2, Gpatch2l, Gpatch8, Gpbp1,
Gpcpd1, Gpd2, Gphn, Gphr, Gpi1, Gpld1, Gpm6a, Gpm6b, Gpn2, Gpnmb, Gpr107, Gpr132, Gpr137, Gpr137b, Gpr146, Gpr157, Gpr158, Gpr15lg, Gpr171, Gpr174, Gpr18, Gpr183, Gpr19, Gpr21, Gpr26,
Gpr62, Gpr63, Gpr65, Gpr68, Gpr85, Gprasp1, Gprc5b, Gprin3, Gps1, Gpsm2, Gpx1, Gramd1a, Gramd1b, Gramd2b, Gramd4, Grap, Grap2, Grb2, Grcc10, Grem2, Grhpr, Gria2, Gria4, Grid1, Grik2,
Grik5, Grin1, Grin2a, Grin2b, Grina, Gripap1, Grk2, Grk5, Grm1, Grm5, Grn, Grpel1, Grsf1, Gsap, Gse1, Gsk3a, Gsk3b, Gskip, Gsn, Gspt1, Gstcd, Gstp1, Gstp3, Gstt1, Gstt3,
Gstz1, Gtf2a1, Gtf2a2, Gtf2e2, Gtf2f2, Gtf2h1, Gtf2h2, Gtf2h3, Gtf2i, Gtf3a, Gtf3c1, Gtf3c2, Gtf3c3, Gtf3c4, Gtf3c6, Gtpbp1, Gtpbp10, Gtpbp2, Gtpbp4, Gtpbp8, Gtse1, Gucd1, Gucy1a1, Gucy1b1, Guf1,
Gusb, Gvin1, Gxylt1, Gyg1, Gypc, Gys1, Gzf1, Gzma, Gzmb, Gzmc, H13, H1f0, H1f1, H1f2, H1f3, H1f4, H1f5, H2-Aa, H2-Ab1, H2-D1, H2-DMb1, H2-Eb1, H2-K1, H2-M3, H2-Ob,
H2-Q2, H2-Q4, H2-Q6, H2-T22, H2-T23, H2-T24, H2-T25, H2ac11, H2ac15, H2ac20, H2ac22, H2aj, H2ax, H2az2, H2bc15, H2bc18, H2bc22, H2bc4, H2bc6, H2bc7, H2bc8, H3c1, H3c14, H3c4, H3c6,
H3c7, H3c8, H3f3b, H4c11, H4c14, H4c3, H4c9, H6pd, Haao, Hacd2, Hacd3, Hacl1, Hadh, Hadha, Hadhb, Hagh, Hapstr1, Harbi1, Hars1, Hars2, Has3, Hat1, Haus3, Haus6, Haus7,
Hbb-bs, Hbegf, Hbp1, Hbs1l, Hc, Hcfc1, Hcfc2, Hck, Hcls1, Hcn1, Hdac1, Hdac10, Hdac2, Hdac3, Hdac4, Hdac5, Hdac7, Hdac8, Hddc2, Hdgf, Hdhd5, Hdlbp, Heatr1, Heatr3, Heatr5a,
Heatr5b, Heatr6, Heca, Hectd1, Hectd2, Hectd3, Hectd4, Heg1, Helb, Helq, Helz, Helz2, Hemk1, Herc1, Herc2, Herc3, Herc4, Herc6, Herpud1, Herpud2, Hes6, Hexa, Hgs, Hhex, Hibadh

microRNA: mmu-miR-34a-5p
